Gene set: abnormal cholinergic neuron morphology
Species: Mus musculus (genes given as human orthologs)
Database: Harmonizome dataset MPO Gene-Phenotype Associations
Description: any structural anomaly of the neurons that utilize acetylcholine as a neurotransmitter, including include alpha-motor neurons of the spinal cord, cranial nerves innervating skeletal muscle, preganglionic sympathetic and postganglionic parasympathetic neurons (Mammalian Phenotype Ontology, MP_0001038)
Link: http://www.informatics.jax.org/searches/Phat.cgi?id=MP:0001038
Set type: phenotype
Association: gene-phenotype associations from phenotyping studies of knockout mice
Measurement: association by various assays depending on phenotype

Genes (8):
ARX, EGR3, GDNF, LHX8, NGFR, NTRK1, OTC, SORL1
